PMC9724253-12920 2022 1407 MOESM1 ESM.pdf-8-PBX4 PBX4
Homo sapiens, Enrichr library Rummagene transcription factors

Study: PMC9724253
Set type: gene sets mined from supplementary tables of open-access papers
Resource: https://rummagene.com/

Genes (19):
- ABCD2 (ATP binding cassette subfamily D member 2)
- ADAMTS14 (ADAM metallopeptidase with thrombospondin type 1 motif 14)
- ATP4A (ATPase H+/K+ transporting subunit alpha)
- ATP6V1G2 (ATPase H+ transporting V1 subunit G2)
- COL19A1 (collagen type XIX alpha 1 chain)
- FUNDC1 (FUN14 domain containing 1)
- GOLT1B (golgi transport 1B)
- HBQ1 (hemoglobin subunit theta 1)
- IRF7 (interferon regulatory factor 7)
- NMUR1 (neuromedin U receptor 1)
- OR11A1 (olfactory receptor family 11 subfamily A member 1)
- PCBD1 (pterin-4 alpha-carbinolamine dehydratase 1)
- RFXAP (regulatory factor X associated protein)
- SGTB (small glutamine rich tetratricopeptide repeat co-chaperone beta)
- SHANK2 (SH3 and multiple ankyrin repeat domains 2)
- TSLP (thymic stromal lymphopoietin)
- TSPO2 (translocator protein 2)
- ZDHHC11 (zDHHC palmitoyltransferase 11)
- ZDHHC11B (zDHHC palmitoyltransferase 11B (putative))
